Organism: Rattus norvegicus
Source: Rat Genome Database disease ontology annotations
Evidence codes: ISO sequence orthology

Genes annotated directly (2):
- Trpv4 (transient receptor potential cation channel, subfamily V, member 4): ISO from ClinVar PMID:20425821
- Ltbp3 (latent transforming growth factor beta binding protein 3): ISO from CTD PMID:25669657

Disease: brachyolmia
An osteochondrodysplasia characterized by generalized platyspondyly without significant long bone abnormalities and short stature.
Identifier: DOID:0050690
Synonyms: brachyrachia
Parent terms: is a osteochondrodysplasia
Child terms with annotated genes: brachyolmia-amelogenesis imperfecta syndrome (1); Brachyolmia Type 3 (1)
